abnormal blood homeostasis
Mus musculus (genes given as human orthologs), Harmonizome dataset MPO Gene-Phenotype Associations

anomaly in the processes involved in the maintenance of an internal equilibrium of various functions or chemical or protein composition of the blood (Mammalian Phenotype Ontology, MP_0009642)

Link: http://www.informatics.jax.org/searches/Phat.cgi?id=MP:0009642
Set type: phenotype
Association: gene-phenotype associations from phenotyping studies of knockout mice
Measurement: association by various assays depending on phenotype

Genes (1968):
TRPV5, APOA4, G6PC3, CP, C1GALT1, MINDY1, DBH, ZBTB20, GPR12, PHOSPHO1, SMPD3, GPC3, UTP14C, TG, TAOK2, ROR1, RPE65, BCS1L, MYBPC3, DHRS2, SLC12A1, CYP11B1, PITPNA, NFKBIB, SIRT7,
EPCAM, TGFB2, LYN, SIGLEC15, SCN2A, GGA1, SLC7A11, CIB2, CDKN2D, CD36, TACR1, FGFR2, ARID5B, TMTC3, LTBP1, CDKN1B, CEBPD, CALCB, ADORA1, ABCG5, STK39, PGLYRP2, PPIA, HSD3B7, SRXN1,
DUSP4, REN, SLC7A9, LEP, SLC4A4, SQSTM1, GPX1, BCAT2, INSIG1, LMF1, MBD5, BHMT, CTSV, P2RY12, FBXW8, OSBPL8, SNRPN, JMJD6, SELENOM, MGAT2, UBE3B, YDJC, NDUFS4, HDC, LEPROT,
MYO6, PACSIN1, ADORA2B, KCNJ9, S100A9, CARTPT, DCTN1, RBM4, PTGER1, FRK, HELLS, IFNAR1, SYNC, LRP2, P2RX6, HPS4, XBP1, MFAP2, MMUT, SLC34A1, SLC30A7, HNF4A, ADAMTS13, SPP1, SP7,
SELP, COL5A3, MAP3K14, MN1, HLTF, ITGB3, EP300, LHX3, GUCY1A1, DNAJC15, AQP2, FOXG1, MGAT4A, CTSS, UMOD, CD40, CD40LG, UBB, GNMT, ITGA2, GIMAP6, ACKR1, WRN, IGF2, PTGER2,
HBP1, NPR1, DLL1, UROS, USP1, RNASE10, SCG5, GALNT3, CXCR2, AP3S2, FOXP3, ORAI1, ASIP, DNASE2B, FOXA2, FECH, PTTG1, FAM20C, TNIK, MAPK1, PLCG2, DAAM2, TGM2, CASR, PTHLH,
ATP6V1B1, UCN, VIPR2, IL13, ANGPTL4, AGTRAP, NLRP6, ATOH1, NPBWR1, LAMP2, MED1, INHA, SOX5, ITGA1, SLC39A14, NEU1, CASP12, TRIM27, PLA2G4A, VAMP8, FXYD4, APC, TMEM68, SLC22A12, APOF,
SIK3, HMGB1, STAT5B, IL4R, THBD, NPY6RP, ELK4, ERCC2, PCSK1, DDI2, NR1H4, KISS1R, PDE10A, VLDLR, PDC, PSAP, CYP27A1, TRAFD1, PKLR, SLC10A2, FGF9, ANXA2, PIK3CB, MYBBP1A, RAB27A,
IRF1, GLP1R, ITGB5, ILF3, MTRR, MGMT, KCNA3, EDNRB, ESR1, BCKDK, KCTD15, SDC4, FABP5, DAO, B9D1, GPR21, IL12B, BBS4, DIO1, KCNK3, CCR3, ANGPTL8, ATP11C, YY1, NMU,
SLC52A2, MAPK8, PTPN1, ZBTB16, TTC7A, ITGAD, YWHAE, NPPA, ABHD5, PASK, MYH9, MYH11, TNFAIP1, PARVB, ACTR6, IL6, HSPA4L, LTA, DLK1, MTR, KIT, P2RY13, THRB, LIN7C, SAG,
EIF2S1, MUC2, MAGEL2, MTHFR, PAFAH2, CNMD, PRLHR, LATS1, FGL2, DVL3, UBE2B, CTH, VEGFA, SPTLC2, NPAS3, IRF3, PROKR2, GUCY1B1, UCN3, PDCD1LG2, TTR, SEPTIN8, STARD4, SIRT6, DBT,
DHH, CXCR3, AKT2, SENP2, PCSK2, CYP17A1, TRIM45, NOTCH3, POU1F1, VAMP3, HIF1AN, FAM3B, OCA2, SLC25A21, LDLR, F2RL3, LGALS12, MKKS, BLOC1S5, ATP12A, MPL, AKT1, EIF4EBP1, TGFB3, ZFPM1,
ROBO3, RAP1B, SELENOK, IL25, CACNA1B, GPR22, GTF2IRD1, AGL, CEP19, GREM1, CGA, HNRNPD, CHD7, ETHE1, FOXN1, GP1BB, CCDC77, SLC2A9, PRKAG1, IQGAP2, SEMA5B, BAZ1B, BRS3, SMARCA4, TRPV1,
PEDS1, DPP9, TSLP, GAMT, ACSL4, TRMT10A, TMPRSS6, SIRT1, UCN2, JAM3, ARPC4, ACSBG1, USP21, IL18, STAT3, BRPF1, LHX5, GRHPR, GIMAP1-GIMAP5, MEFV, FFAR2, OTX2, MAPK6, CRHR1, CORT,
DLG2, CRYM, CELSR3, CYB561, GPBAR1, NAGS, AP2A2, FGF8, SAMSN1, ESRRG, PRF1, PRLH, PIK3R1, GNAS, SATB2, KISS1, SLC26A1, OMA1, COX19, BMAL1, CUL7, PROX1, VKORC1, MYSM1, GJA5,
VIPR1, PARG, WDR47, MEP1A, ADCY10, SAMD4A, NEK8, WDR37, SCP2, UHMK1, SMOC1, PHF20, CASP4, CRTC3, GP6, GFUS, FOXP2, NPR3, SLC3A1, EHD1, GCNT2, GDF9, GNA11, REG3G, MEX3C,
A2M, RYK, PROCR, ZC3H12A, IL12RB1, SLC4A1, HYAL2, FTO, KDM6B, POMC, IRS4, HADHB, SULT1E1, POLG, CD38, BLOC1S6, E2F1, BDKRB2, PLEK, APOH, GPRC6A, NCKAP1L, MMP9, ITGA2B, CEBPB,
RAPGEF3, GAST, NQO1, DNASE1, LOX, UCP1, SEC14L2, NPTN, ABCC9, VAV1, NKX2-2, FGA, CYP8B1, CYP11A1, VPS33A, CAPZB, TUSC2, RPS6KB1, DIO3, EIF2AK3, IAPP, JAK1, SETMAR, IFITM1, ST3GAL4,
PTH, C1orf198, SLC40A1, ST3GAL5, TNKS, BCL2, SLPI, SCIMP, MCOLN1, COL4A3, KMT5B, TBC1D2B, IFIT2, HADHA, TLR8, USP24, TERF2IP, IL1B, HJV, PKD1, SPTBN1, PHF14, E2F3, NDFIP2, HSD11B1,
GLMP, NAGA, ATP7B, NEUROD1, ABCB4, LDHA, IKZF3, CRH, RTN2, PRKAB1, BBS5, RIOX2, CAPN3, LGR4, ACSBG2, PLEKHA1, NFIL3, COMT, ITGAM, CYFIP2, ONECUT1, MGP, SPTLC1, LHCGR, TNFRSF1A,
RASA3, EPM2AIP1, CSF1, FOXL2, ASNS, CD33, RPH3AL, XDH, SYNE1, GCLM, BPNT1, SIRT4, SMAD6, PLCD1, LIX1L, TRADD, PHYKPL, MITF, HPS5, IDUA, DLG1, FOS, NBEAL2, YBX1, STX4,
FBXO11, LRP4, TMEM38B, ABCC3, CUX1, CLDN4, DOP1B, OXGR1, ACVR1B, PKD2, TXNIP, ATG16L1, CSHL1, DACH1, PELI1, EIF2B5, GUCY2C, MAN1A2, MYOZ1, SLC9A8, LCH, SERF1A, MYC, ACKR3, THBS2,
MAPK13, RSAD1, PTGIR, LDLRAP1, STAT6, RUNX3, MOCS2, FZD3, ITPRID2, DPP4, FANCL, SSTR2, IL10RB, ENPP1, VAMP7, GSE1, CHAT, SMG1, GNRH1, SLC6A8, SLX4, ROR2, AQP8, GRHL3, GBE1,
NPY2R, DDX27, STING1, PHOX2A, ENPP2, CLIC1, ATP8A2, PAX6, XXYLT1, IRF5, IL1R1, SHH, ADGRF5, BTD, KCNJ11, INHBC, SELENBP1, TBP, KDM3A, MCU, ANO1, ARX, AEBP1, MIR122, CBX6,
ASH1L, FFAR1, TRPC2, FCER1A, ABCG1, BTK, C3, FADS2, RYR1, CHRM3, KAT6A, GYS2, MC3R, ECEL1, CHRD, PPARD, ACOX1, MIR378A, IL6ST, MLXIPL, PDYN, TLR2, GSN, WDR83, ACADVL,
KRT1, PCYT1B, ATP6V0A4, GFM1, MT-ND6, TNS2, CPB2, RPS6, RANBP10, CABP1, RAI1, TRPS1, MEP1B, CACNA1S, TFRC, CAPRIN1, TFAP2B, WNK1, TLX3, SERPINA6, PRKG1, ABCC6, GATM, IL12A, ITGB1,
GCNT4, POU2F2, OASL, PRMT1, SLC22A5, GABBR1, CIDEC, CAT, ILDR1, KITLG, GRID2, PAH, LPCAT1, SMYD2, TM9SF4, SLC1A7, CLIC4, PLIN1, ZEB1, IFT25, SLC25A4, PRKCZ, INPPL1, GTPBP2, HMGA1,
PTGS1, KCNJ2, CCL13, DMD, PLIN5, APOC3, LAT, CREB3L1, JUP, PRDM4, PITPNM1, SLC17A6, NPHP3, PKDCC, TNFRSF1B, GATA1, ERBB2, F7, CAPN1, ADD2, MBOAT4, JUN, UBR1, HRG, GPC5,
TRPM2, PPM1K, PILRB, RASGRF1, MFSD2A, SLAMF6, MAPK14, NPHS2, LY6E, SLC13A1, HSD11B2, SLC26A3, HOXA5, CMTM6, DDAH1, SCGB1A1, AFP, ARG1, ARSK, ALPI, MIB2, SCD, ADA, KLKB1, UCP3,
STK40, SCNN1B, APOE, AQP11, LMNA, ATXN1L, DLG4, VDR, PPP1R3B, CLPS, AKR1C3, SOX11, RC3H1, SLC30A8, CEACAM1, VANGL2, SOAT1, ATG7, ILDR2, ACHE, TGFB1, ATF2, NFATC2IP, HRH2, KIF5A,
COQ4, ACTB, SLC4A5, NHLH2, APOM, DECR1, TWIST2, HDGFL2, CSF2, COL1A1, MDK, P2RY1, IL2, KIFAP3, AHR, RLN3, ADCYAP1, IL1RN, ALX3, ERO1B, NODAL, DDHD1, F9, FLNA, ATP8B2,
ARRB2, SLC6A2, GPR39, MARK2, TOX3, ALOX5, PRRX1, NCOA5, SERPINA12, MIF, NCOR1, CYP11B2, DRD2, JAK2, GCKR, TCF7, CLEC7A, PARP1, APOA5, FSHB, CRP, BAG3, GNE, LONRF3, HPS1,
ALDH2, CSF1R, ACOT11, AVP, CASQ2, EGR1, GRIN1, INSR, CNR1, SAA1, SUCO, CCNI, POU3F1, ABCA1, SREBF1, ST18, PPARGC1A, BCL2L1, PIK3C2A, RGS10, PDS5B, FOXO1, FAH, ESR2, HSPA5,
AGTR1, IL27, PLSCR3, NPAS2, SLC9B2, OLIG3, MEN1, MKS1, KLF15, LAMA5, CLDN7, CA2, SLC23A1, GPI, TBC1D1, SERP1, ITGB2, SEC24A, PLAU, CYLD, SLC18A3, LRRK1, WNK4, COL18A1, RSBN1,
AGO1, PDE6B, TWSG1, CAVIN1, PF4, SGMS2, ADRA2A, SLC37A4, SFRP1, ELMO1, OIT3, STAB2, NRCAM, KPNA1, PLA2G10, DHX58, PIK3R2, PDK4, ADCY3, CTSC, PLVAP, RDX, GPER1, TICAM1, FLT3,
SOCS3, PRPSAP2, TBXA2R, TCF7L2, TPH2, ATP8B1, LIPI, NMNAT1, DOCK7, RIMS2, ALX1, RHBDD3, GNRHR, GNAQ, OTX1, PDLIM7, LBP, RIPPLY3, CLOCK, LTF, DBI, LYPD3, MAP2K2, ELMOD1, SOD2,
RBM4B, AHCYL1, NR2C2, ANGPTL3, SLC25A13, LAMA2, SIRT3, CREBBP, GNPTAB, CCKBR, AMH, SLC16A10, PRKDC, HPN, GPIHBP1, ABCA7, SMAD3, TIPARP, LRPAP1, CYP1A1, NR1H3, ITGAL, NEUROG3, NGFR, OSTM1,
IGFBP3, RHCG, IFT88, GOLM1, ATP1A1, WNT2, SMPD1, DDR2, C4A, TRA2B, MYL12A, WFS1, EYA1, PRKAA2, ALOX12, PREP, VPS54, CHRNG, ADAM17, CINP, ABCG8, MUC5B, ARG2, HPS3, FKBP4,
RUNX2, IFNB1, NDN, SCARB1, LRP5, PFKM, ERCC1, SRA1, MALRD1, LARGE1, NPEPPS, FOLR1, GRIP1, HNF1A, KCNA6, NUCB2, KEL, COL4A4, FCGRT, RNF128, ALMS1, MGAT4B, RRAGA, TBKBP1, DNASE1L2,
DNAJC3, SLC5A10, VTN, ERFE, NR3C2, RETN, ACER1, MTA1, GRIN2D, PRKCI, AVPR1B, TLR5, PTN, PDE3B, PON1, MAFB, LIPC, SH2B2, IFT80, TEC, GP5, DAAM1, ABCC8, PLAT, ANK1,
OAT, PDLIM1, CRHR2, OTC, RMI1, MTMR3, MARK3, KDM7A, AQP1, NEK1, GALC, IGHMBP2, HOXA1, AKAP5, EPB41L5, CDH23, FGF10, NPY1R, SLC13A5, PTP4A3, ATP2A1, STK11, ATXN2, GLG1, SLC34A3,
SLC5A7, LOC102724788, PLG, CPAP, HPD, HMGN3, PCMT1, PGR, GAL, DGAT2, LGMN, EDN2, STAT4, MC2R, SLC19A2, CLIP3, SPSB2, FHL1, LAMB2, BRD2, GUCA2B, SLC14A1, FOXE1, ADAR, AGPAT2,
AKAP9, HLX, G6PC1, STC2, ATP4A, PI4K2A, DEGS1, SPTA1, MPZL3, PPARG, ANXA7, WHRN, AMER1, VASP, DNAJC5G, TMC6, AVPR2, FCER1G, HPX, HMX2, EPAS1, IFT20, FGFRL1, UPP1, OLFM4,
MAVS, MAPKBP1, SH2B1, MYO1E, EIF4E2, AQP9, SERPINA10, NR5A2, NBEA, FGF18, B4GALT1, XPA, CD320, ACKR4, SLC26A6, TRPM6, MRAP2, DBX1, SOCS7, PILRA, FADS1, KNG1, PBX3, SLC38A10, GSX2,
ZDHHC13, KCNK1, TOLLIP, CR1L, NR2F2, SLC23A2, IL21R, DIXDC1, BCL2L12, LCMT1, TWF1, NRG1, USP38, GSTA4, SOCS2, SIM1, CAND2, GPR4, CHST8, DKK3, KCNQ1, OPRM1, TRHR, C3AR1, KCNB1,
DDX20, TSHR, NKX6-3, FBXL3, APOC1, F5, KHDRBS1, MARK4, GGT1, PTPN9, PTF1A, FPGS, RAB27B, IFT27, CIDEA, CLCN7, G0S2, ICOS, AGRP, HMX3, CXCL6, ADRA1B, NOS3, PLXND1, CNOT3,
RRM2B, ACD, CD47, STK32A, NPY5R, SELL, RHBDF2, ADIPOR2, B2M, XYLB, BAG4, CYP1A2, PHEX, GNAZ, LAT2, GHRL, CYP27B1, BBS12, SLC5A3, ADORA3, HP, PIK3CD, FAS, LHB, SCT,
TCIRG1, C5AR2, MIER1, BCO2, MSX1, KCNJ12, NMUR2, CRBN, CACNA1D, GAD2, LPL, DLX2, IL12RB2, CISD2, AP3B1, SIRT2, HAP1, CACNA1E, VIP, LRRC4C, IKBKE, FGF23, PPP1R3C, CAV1, MECOM,
CRLF3, ADRA2B, TOP1MT, IL10, UACA, EIF2AK4, PPARGC1B, CFI, KLB, RGS4, TCEAL5, GNG7, PRLR, SLCO1B3, CLCN3, CHST10, KPTN, PTPRS, IL13RA1, SGMS1, TFF1, SDC3, GUSB, DBN1, NCOR2,
SELPLG, LDB3, WDR1, INVS, TFR2, SYT1, NKX2-3, CEBPA, CHGA, UTS2, RPRD1B, CLEC2D, ABCC4, DRD3, DGAT1, CYB5R4, VAV2, PTH1R, CRTC2, SFTPB, ANKRD26, GAD1, FAIM, TNF, SIGLEC1,
GPR183, CES1, IGF1R, UPK2, APOBEC1, HSPB8, SGCG, USP18, COL4A1, LGR5, DIO2, ACVR2A, TRH, NFIB, NR1D1, PEX1, BCO1, MARCHF9, INPP5K, MACROD2, SH3BP2, SYK, FBN1, SEC16B, CPT1C,
MED11, PTS, TRAF6, SOX4, MGAM, CYP24A1, KL, CD1D, AQP3, MSTN, NOS1, MYH6, TDO2, CPS1, FZD4, MAPRE3, SOCS1, USP33, LIN28A, ALDH1A2, OLR1, CIAO2A, MAT1A, PAX8, CTSB,
PRKCQ, BACH2, KMT2B, NDUFS3, UNC93B1, MRC1, RORA, GP1BA, SYTL4, OXCT1, HCK, GPD2, ANO6, NCOA6, ARHGDIA, UPK3A, TF, PANK1, FCMR, NKX2-1, HMOX2, PHTF2, IRS2, ARPC1B, ACACB,
AHSG, LRP6, SGCD, WWOX, SAT1, RABGGTA, NOCT, MPG, F3, F2, CPE, NCOA1, SGO2, IL10RA, IREB2, FGF21, CXCL14, SCARF1, PDPN, IFNGR1, TBX19, CREB3L3, WDTC1, PRKAB2, ELN,
GPRC5C, SCTR, TRAF2, NR1D2, SLC5A1, FABP4, DYNLL1, TBK1, NSUN2, CYS1, BGLAP, INHBA, CCR2, F13A1, MGLL, NEDD4L, PAX3, GIPR, ZMPSTE24, BMP4, TLR3, GPR107, EGLN3, ENTPD5, FFAR3,
DOK1, SERPINB1, USHBP1, PREX2, CNN1, SIDT2, IRS1, FABP6, PRDX6, PEX11A, SOX10, ANGPTL6, RBMS1, MYO7A, SAR1B, ANKRD11, RNF7, LIPE, GGA2, DUOX2, SLC2A4, FOXA1, AFF3, CXCL16, TPST2,
HTR1A, PYCARD, BSCL2, SLC27A5, ATN1, PHYH, NXPH4, SOX18, IDE, PLA2G15, HPRT1, ABCG2, GBA1, LHX9, TLR7, CD28, XRCC2, RUVBL1, CERS6, AGER, AP4E1, LCP2, CAV3, CDKAL1, CYP2E1,
FSTL1, GAS6, SETD1A, VIM, CLDN16, MAPK8IP1, AQP7, PITX3, LGALS3BP, CCR1, LRIG1, CRTC1, PLA2G1B, SYTL1, GPR3, MYD88, GHRH, CLN3, RAB5C, CA5A, NTRK2, RHAG, CCDC80, PRL, HMGN1,
NPL, GCM2, NLRC3, PROP1, BDNF, SOD1, TCEAL9, CYBA, PTPN6, ATG5, RCAN1, SERTAD2, MIGA2, SFRP5, CIITA, STARD10, GATA3, ACOT13, ELOVL6, USP3, TSC1, DUSP1, GPR26, ARRDC3, BSND,
PCSK9, HCN4, ATP5F1A, TPO, GBP5, XPNPEP1, CD2AP, TYK2, PPM1L, PITX2, TIMP1, SEPTIN5, EXOC6, MAP3K1, ADIPOQ, AP3D1, WWTR1, CD200, FABP1, AR, BABAM2, ING4, SST, RHBDF1, TREML1,
SSTR5, ACE2, STX11, DNM1L, HIF1A, ADRM1, JUND, GLIS2, AZIN2, BAK1, AGTR2, CDO1, PNRC2, DVL2, ARPC2, SLC2A2, PCBD1, ZNF385A, NPR2, SERPIND1, AIM2, RNF10, PRADC1, PAPSS2, TCF21,
VAV3, IL6R, UOX, TNFSF4, NDST1, MTA3, IL13RA2, SRY, STXBP3, LUZP1, MC4R, TYRP1, FBLN5, CBL, LIF, GBX2, CD151, RPL38, DMBX1, ACADS, HTR2C, GCK, SECISBP2, IP6K1, ADORA2A,
PHIP, RHCE, TRPV4, EGFR, DHCR24, ADCYAP1R1, BTBD9, ALDH16A1, WTAP, PLEKHM2, RBFOX3, MIR184, ANXA1, HMOX1, F2RL2, ABCA5, ARID5A, INS, PPP3CA, ATP4B, PMCH, TRPM7, TBC1D10A, MUC5AC, MAPK8IP3,
PROZ, FARSA, F11, PYY, C5AR1, ATP7A, INHBB, PRKCE, STIM1, BICC1, CDKN1C, PTGER3, H6PD, NFE2L2, NPY4R, ZNF175, PABPC4, SLC51A, MUSK, GPX3, LZTR1, TAF4B, ERRFI1, SLC7A7, TFPI,
SARM1, CTF1, F2RL1, EYA4, IL4, HDAC2, IFNG, FTH1, MTOR, FFAR4, CELSR1, STEAP3, MAFA, VTCN1, NDST3, QTRT1, INPP5D, JAG2, PSPH, ASS1, PNLIP, SLC20A2, GDF15, SGK1, MIA2,
KCNE2, PROC, GIT2, SCNN1G, PPP1R13L, CTHRC1, FBXO7, PDGFRB, TUB, SERPINF2, GNB1L, HK1, MTA2, OSMR, GSK3B, FABP3, PRKAR2B, EPB41, NFKBIA, TMEM64, PLAGL2, POR, PLPP1, GCG, NCOA3,
RARRES2, STAR, SLC14A2, NAMPT, COL4A5, GSTK1, BCL2L2, SLC9A3, MECP2, VWF, NR3C1, ASPM, TRPC3, SLC2A8, FAM117B, NOS2, PDE8B, TXNDC2, STEAP4, LOC102723475, PDZK1, CBS, SGPL1, THEM5, TUT4,
CLTRN, MIR375, LHX4, CLEC1B, SIX5, FOXO3, PTDSS2, FKRP, MTRF1L, XYLT2, MRPL54, NFKB1, CDK5, CLEC4E, SNAP47, ARHGEF4, TP53, RGN, CTSE, APOA1, GALNT1, SLC34A2, SLC46A1, SSTR1, ACE,
PIK3CG, OED, TREX1, UCP2, ENTPD1, BLOC1S4, IRAK4, GGA3, FKBP8, PROS1, PSEN1, CLEC4D, NOD2, BCL2L11, SLC5A2, FGG, RNF183, RIC1, LYST, AMACR, ACTN4, PHOX2B, PEPD, SCNN1A, CLEC4G,
CTSD, ACVR2B, HFE, GCGR, CFH, TBC1D4, ABCC2, BAD, RASGRP2, NLRX1, THRA, FKBP5, APEX1, TBXAS1, MBTPS1, PEX2, DOCK1, HEXB, NPC1L1, KLC2, MPV17, TLR4, CARD11, NHERF1, SERPINC1,
CDKN1A, RXFP2, DDOST, TIPE2, PLA2G12B, ACSS1, FASLG, MAPKAPK2, APRT, NLRP3, IL1A, SLC27A4, HERPUD1, SERPINE1, KCNE3, PDPK1, AGR2, DARS2, FAM53B, VGF, SGCA, AKR1B1, IRAK2, USH1C, SVIL,
EPM2A, HRH1, SPTB, HP1BP3, EPHA3, AVPR1A, SLC16A1, NT5E, LNPK, PCK1, MYO10, STAT1, ATF4, SLC26A7, IGF2R, POLB, HRAS, SLC12A3, RGS16, PLIN2, SHMT1, AGAP2, SEC23B, GNG3, IGF1,
DHCR7, PIP4K2B, PTGS2, RLN1, NPC1, PLD1, SLC47A1, PEMT, ABCB11, SLC16A2, SLC6A19, GJA1, CACNG3, MERTK, ADGRB1, HTR4, SAFB, PNPLA2, TDP1, ANKH, LAMA4, LIPA, CSPG4, FERMT3, B4GALNT3,
LIPG, RNF213, GHSR, UBE2Q1, DYSF, PTGIS, APBA3, LCAT, RSPO2, GLDC, CHRNA9, ACP2, CD59, CDKN2C, MST1R, SPNS2, G6PC2, BCR, ASGR1, CD44, MME, TRIP11, MT-CO1, NCF1, GPAM,
NACAD, DTNBP1, PLK4, IL27RA, FSHR, PON2, APOA2, INSL5, PER2, RETREG3, GNAO1, FGL1, CCDC120, TUBB1, NR1I3, ZNF148, FABP2, MCHR1, CIDEB, GNAI2, CLK1, GIT1, PIK3CA, IL22, GLIS3,
TRIP10, LEPR, MAOA, SNX5, RELB, SEC61A1, CPT1A, ABCA3, MPIG6B, ALPL, MCF2L, ACADM, RAMP1, GPR68, FST, PDX1, SUCNR1, ASL, CYP19A1, NR0B2, TRAF3, NAGK, XK, PFN1, ZHX2,
MYOG, CDK4, SLC26A4, EDN1, ERBB3, LMNB2, HTR3A, CD19, KCNJ1, RSAD2, GAR1, PEX3, LPIN1, LCLAT1, RPS6KA3, BBS1, APOB, SRGAP3, MTTP, BRAF, PTGER4, TBC1D23, HADH, NUAK2, HPGD,
SPR, HIKESHI, TNFRSF10A, GHR, SPART, DLG5, RNLS, IL5, MTSS1, TMEM167A, FSTL3, OPA3, MTARC2, HRH3, ATP5IF1, AGXT2, GHRHR, ICAM1, MOGAT2, ITGA7, SORBS1, ACADL, PRKAA1, HAMP, PPARA,
NEIL1, ARID4A, DNAJC19, TMBIM1, PLTP, CAMKK2, SOAT2, CGAS, CD14, KLF7, F10, DERL2, F8, INSM1, AGT, PXMP2, POU3F3, ADIPOR1
